Relations of Homo sapiens ZDHHC15 in curated interaction databases, through Pathway Commons

ZDHHC15 interacts with ADCYAP1R1 (IntAct/BioGRID) [PMID 32296183]; ARL13B (IntAct/BioGRID) [PMID 32296183]; BNIP3 (IntAct/BioGRID) [PMID 32296183]; C14orf180 (IntAct/BioGRID) [PMID 32296183]; C2CD2L (IntAct) [PMID 32296183]; CCL1 (IntAct) [PMID 33179750]; CCL8 (IntAct) [PMID 33179750]; CD79A (IntAct/BioGRID) [PMID 32296183]; CELA2B (IntAct/BioGRID) [PMID 32296183]; CERCAM (IntAct/BioGRID) [PMID 32296183]; CFTR (IntAct) [PMID 35156780]; CLEC10A (IntAct/BioGRID) [PMID 32296183]; CLRN1 (IntAct/BioGRID) [PMID 32296183]; CREB3L1 (IntAct/BioGRID) [PMID 32296183]; CYB5R3 (IntAct/BioGRID) [PMID 32296183]; CYP4F2 (IntAct) [PMID 32296183]; DHRSX (IntAct/BioGRID) [PMID 32296183]; ERGIC3 (IntAct/BioGRID) [PMID 32296183]; FAM241B (IntAct/BioGRID) [PMID 32296183]; FBXW8 (BioGRID) [PMID 31343991]; GIMAP1 (IntAct/BioGRID) [PMID 32296183]; GOLGA7B (IntAct/BioGRID) [PMID 32296183]; GPR152 (IntAct/BioGRID) [PMID 32296183]; LEMD1 (IntAct/BioGRID) [PMID 32296183]; LEPROTL1 (IntAct/BioGRID) [PMID 32296183].
ZDHHC15 interacts with LHFPL5 (IntAct/BioGRID) [PMID 32296183]; LMNA (BioGRID) [PMID 24623722]; LSMEM1 (IntAct/BioGRID) [PMID 32296183]; MCEMP1 (IntAct/BioGRID) [PMID 32296183]; MTIF3 (IntAct/BioGRID) [PMID 32296183]; ORMDL1 (IntAct/BioGRID) [PMID 32296183]; ORMDL2 (IntAct/BioGRID) [PMID 32296183]; PEX16 (IntAct/BioGRID) [PMID 32296183]; PLLP (IntAct/BioGRID) [PMID 32296183]; PRAF2 (IntAct/BioGRID) [PMID 32296183]; PVR (IntAct/BioGRID) [PMID 32296183]; RUSF1 (IntAct/BioGRID) [PMID 32296183]; SFXN3 (IntAct) [PMID 32296183]; SLC10A6 (IntAct/BioGRID) [PMID 32296183]; SMIM1 (IntAct/BioGRID) [PMID 32296183]; SNORC (IntAct/BioGRID) [PMID 32296183]; STX3 (IntAct/BioGRID) [PMID 32296183]; TBXA2R (IntAct/BioGRID) [PMID 32296183]; TMEFF2 (IntAct/BioGRID) [PMID 32296183]; TMEM120A (IntAct) [PMID 32296183]; TMEM120B (IntAct/BioGRID) [PMID 32296183]; TMEM128 (IntAct/BioGRID) [PMID 32296183]; TMEM14C (IntAct/BioGRID) [PMID 32296183]; TMEM222 (IntAct/BioGRID) [PMID 32296183]; TMEM42 (IntAct/BioGRID) [PMID 32296183].
ZDHHC15 interacts with TMEM52B (IntAct/BioGRID) [PMID 32296183]; TNFRSF10B (IntAct/BioGRID) [PMID 32296183]; TSNARE1 (IntAct/BioGRID) [PMID 32296183]; TUFM (IntAct/BioGRID) [PMID 32296183]; UBE2J1 (IntAct) [PMID 32296183]; VAMP5 (IntAct) [PMID 32296183]; VAPB (IntAct/BioGRID) [PMID 32296183]; YIPF4 (IntAct/BioGRID) [PMID 32296183].